Organism: Homo sapiens
Source: Enrichr library DSigDB
Set type: genes related to a drug: targets, kinase assay hits, perturbation signatures and literature links
Resource: http://tanlab.ucdenver.edu/DSigDB/DSigDBv1.0/

Genes (23):
CAT, NFE2L2, ATF4, HMOX1, BCL2, FASLG, MT1A, DDIT3, RGS4, NAT1, CASP3, PRKN, KEAP1, BAX, SOD1, HSD17B10, EHMT2, EIF2AK3, ITPR1, EIF2S1, NOS2, SNCA, CACNA1C

Set: Linsidomine CTD 00000073
